Organism: Homo sapiens
Source: miEAA, miRTarBase mature

microRNAs (12):
hsa-miR-1224-3p, hsa-miR-1229-3p, hsa-miR-1260a, hsa-miR-1260b, hsa-miR-188-3p, hsa-miR-3156-3p, hsa-miR-3180-5p, hsa-miR-3667-3p, hsa-miR-520a-5p, hsa-miR-525-5p, hsa-miR-584-3p, hsa-miR-6734-3p

microRNA set: PRKRIP1
